neonate
Homo sapiens, Harmonizome dataset TISSUES Text-mining Tissue Protein Expression Evidence Scores

A newborn child; especially: a child less than a month old. (BRENDA Tissue and Enzyme Source Ontology, BTO_0001762)

Set type: tissue
Association: protein-tissue associations from automated text-mining of biomedical literature
Measurement: association by text-mining

Genes (768):
CRP, INS, SERPINH1, GLS2, G6PD, F5, ALB, TEF, CD79A, SERPINC1, INPP5J, LEP, IGF1, F2, IL6, PKM, IKBKG, CD4, AFP, POMC, UGT1A1, ALDH7A1, LTF, PROS1, SUMF2,
SFTPB, NBAS, UGT1A6, PER1, CPVL, TNF, GCG, F3, IL1B, MTHFR, IGFBP3, CXCL8, THPO, PTH, RHD, ALPP, ALPG, ALPL, FTL, TTN, FTH1, PLAT, SOD2, TNNT2, RHCE,
FCGRT, FCN2, PAPPA, GPX1, GPX4, CST3, LCT, CSN1S1, GPX5, SCO2, HBD, HBB, F7, IGFBP1, TNNI3, SLC25A13, PER2, ASS1, GJB2, ACHE, ABCC8, TAC1, NPPA, HBE1, ITGAM,
SERPINA7, ENO2, PRL, TLR4, B2M, CALCA, PNPO, OTC, TH, SST, OR1C1, CAT, AVP, CASP3, MGAM, OR10K2, CSF2, GLRA1, GHRL, TRH, BDNF, KCNJ11, ABO, TG, TF,
APOB, REN, CD34, LCN2, OR4F29, NR3C1, PLG, OR5K2, CADM1, MLX, ABCA3, CYP2D6, FOS, HSF4, PGF, NGF, MBL2, CYP2D7, CYP2E1, CYP1A2, TTR, CYP3A4, ACE, GOT2, RRAGA,
EPO, GALT, F8, IL10, EIF4E, HP, NDUFS7, SRCIN1, LBP, FLT1, S100B, HPR, EIF4EBP1, CDK2AP1, NAMPT, TLR2, FN1, EIF4G1, SELL, RPS6, MKKS, FBXL20, LPA, CYGB, KLHL17,
CYB5A, CFTR, DNTT, C5AR1, GCK, CP, SLC35A2, CDKN1C, SLCO1B1, DNAH8, SCN2A, COX5A, CYP21A2, BGLAP, PRRC2A, POU2F3, MLN, EDN1, MASP2, PPIG, CD86, NDUFS4, TGFB1, IL2, PKHD1,
CD19, OR6B2, BCHE, NPS, PPT1, PON2, SLC5A5, LALBA, BTD, CALML4, GAST, ELANE, PER3, PIM2, IGF2, CRH, HBA2, BRD9, IL4, CCK, RPS19, PLOD1, F9, FCN1, CHRFAM7A,
PCNA, HBG2, ALLC, TLR9, MRPL58, ODC1, PTER, GDNF, PKLR, CD80, GGT1, CSH2, SCNN1G, LYZ, GSTA1, VWF, NPY, GOT1, TMEM70, ACADM, GSTA3, GSTA4, GSTA2, TRIML1, MBP,
MTOR, UGT1A9, CTSC, GLDC, ODF4, TFRC, MPIG6B, CORT, SLC6A4, MMP9, UGT1A7, OPN3, UGT1A3, UGT1A10, UGT1A8, UGT1A5, UGT1A4, VIP, CASR, ERAS, ELN, SCGB1A1, HBA1, TPO, NKX2-1,
PNLIP, MMP8, CRY1, MPO, ATP12A, PAH, ATP4A, ACADVL, CSH1, RXFP1, GLRB, CALB1, FCN3, SFTPC, CYP1A1, SFTPD, OR10T2, ICAM1, SERPINA6, CYP2B6, CD5, BAX, ACADS, PMM2, GNRH1,
SMN2, USPL1, NELFCD, AR, VEGFA, NCAM1, CSN3, CSN2, HSFX2, GJB6, HSFX1, QDPR, ADCY2, FADS2, FGFR3, FAH, NGDN, NOS3, OPRM1, IGFBP2, ISX, FOXP3, FADS3, UCP1, GFAP,
CHAT, AGTR1, SERPINA12, GSR, TBX1, APOA1, CD40, CD68, GIP, RBP4, ADAMTS13, TSHR, SERPIND1, KCNQ2, SLC6A5, RETN, PTHLH, KCNQ1, COL2A1, DPEP1, FBXL4, SLC26A3, IL3, SLC2A2, PTGS2,
GLUD1, MAGEE1, SYP, MMD, GYPC, MB, IL18, MTM1, DBH, C1orf167, HSD3B1, LBR, KCNQ3, EDNRA, TSPO, IL1A, SMN1, NPPB, PHOX2B, FCGR3A, FAM120A, DRD4, HMOX1, PPY, C3,
CFB, TNFRSF4, NES, EEF2, HK1, C11orf40, PTN, COG2, ESR1, RET, CFP, RIN3, CRIP1, MYPN, TLR3, XRRA1, HAMP, BOLL, PROC, GAD2, BAG6, APEH, NDN, LPL, ITGA2B,
AKT1, CCL2, UPB1, SHBG, CD177, PIK3C2A, RBFOX3, A1BG, FLNA, SULT2A1, UBASH3B, ALPI, SPHKAP, MYCN, PENK, PON1, BLVRA, SUOX, CYP2C19, ITGB3, GH1, IL1RN, PRF1, CA5B, GK,
SLC26A4, HCN4, AVPR2, COL1A2, AGT, GRP, NTS, DYNLRB1, MMACHC, TMEM51, ADRB3, HIF1A, CXCL10, GPRIN3, NR3C2, CCL4L1, MAOA, DMPK, LYRM4, CLTC, SPTB, GBA1, SERPINF2, TRIM21, SLC5A8,
TFPI, CSF3, GSTT4, GSTT1, NFS1, SDCBP, B3GAT1, HLA-C, LST1, HLA-DMA, ASL, LNPEP, ANG, APOE, GLB1, PPARA, EFNB2, LGALS1, EPB42, FAM131C, LAG3, ACTG1, NADK, MMP2, GAD1,
NOTCH1, HFE, MCCC2, SLC35E2B, PLA2G10, ACAP3, GHRH, MAP2, PAX3, ACAD8, CD40LG, ACKR1, OR10K1, SRGN, FREM1, CYP3A7, SELP, ACTB, FREM2, TTC34, ESR2, MCCC1, PLEKHF1, CFC1, FGF7,
PLA2G1B, IGSF1, GCDH, CD38, SRY, NPTX1, TRIM37, MAPT, SLC50A1, HLA-DRB1, DBT, LRP5, RAG2, PLA2G2A, IL11, SNRPN, PPARG, HPGD, MYOD1, SERPINA1, CFAP74, GPR146, AHR, DOK7, DHPS,
ANGPT2, SCN1A, CHRNA4, JMJD6, PIGV, PAF1, LEPR, HSD11B2, MORC1, SYTL5, IGLV2-8, NNAT, POU1F1, DSPP, HLA-B, ADAT3, AMH, ALDH4A1, KCNAB2, PDS5B, CYP11B2, FADS1, C4A, ANPEP, PIDD1,
IL2RA, GJA1, GPR162, NTF3, ADA, MMUT, CCL3, GCLC, SRPX2, THY1, SERPINE1, ACAN, CCL4L2, CYP11B1, EFHC1, INSR, EHF, AGL, NCAM2, TRPV1, EXTL3, TGM6, NAIP, CPT2, CD69,
FGR, HBG1, HTR1A, MYOG, RNASEH2A, BIN3, C9, IL13, DGUOK, APP, SELE, HMGCS2, DECR1, TLR7, SAA1, MAP4, MEGF6, EPGN, ARFGEF1, ARHGEF16, RNF112, OXCT1, HAND2, LIN52, SH2D3A,
TRAPPC9, HOXB5, MECP2, G6PC1, TIMP1, SCN5A, PNMT, MLLT11, LHX4, HSPB2, SLC39A3, HLA-DRB3, INSL3, FAT1, AMD1, PDX1, PPP4C, PTS, RBM20, TACR1, KEL, PTGER4, RO60, MED27, MLST8,
LY96, COMT, ST20, NGRN, ITGAE, HOXA1, NOS2, F10, GHR, WNT4, LRSAM1, DLL1, TGM1, PPT2, DPT, PROM1, CEL, PDE5A, GRIN2B, ITGAL, PHF5A, GUSB, DACT1, SHB, TMEM176A,
MYL11, MDK, VSTM1, UHMK1, DUSP23, ABCA12, WDR20, HSPA4, IFNA1, RETREG1, HLA-A, KLHL20, SHH, SMOX, GRIK1, IL7R, RSPH4A, STX10, NDUFS3, CDIPT, TNFRSF11B, AMELY, COL5A2, TLR8, RELN,
COPG2, ITM2C, KCNJ13, TBX21, FGF2, SDF4, SFTPA2, AHSG, FOXF1, PYY, CRY2, GGT2P, CLEC4C, AMELX, NRG1, NAT1, HRG, BCS1L, ACVRL1, CS, ANXA5, FLAD1, TREM1, CPLX4, HBEGF,
SERPING1, BAZ1B, ADM, MASP1, SLC5A7, WAPL, WDHD1, LDHC, OR5K1, FGF1, KDR, PREPL, NRGN, MED13L, WT1, IGIP, UCP3, SFI1, TLR5, INHA, DCN, SLC38A2, AQP2, TLR1, DRC4,
UCP2, GSTM1, TBCB, SLC7A10, GATA3, UGT2B15, AMBP, REG3A, ITLN1, SIX4, KCNJ1, MLNR, SCN8A, TOP1MT, FBN2, MPL, HSD17B6, FMOD, NKX6-2, GALK1, MSH4, SLC12A1, MMP12, TP73, MNAT1,
OR10R2, PCP2, PROP1, AGRP, SIRPA, CHD1L, DCX, CYP2C9, IL4I1, CD248, FLT3, CENPS, MIR146A, EDNRB, TNFRSF18, HOXB6, CCL4, OFD1, FGF10, ACOT7, PRSS1, GPANK1, GGCT, RYR2, GPI,
BMPER, MYF5, TFAP2B, JUN, CSF3R, TBX2, ARPP21, ITGA2, MYO18A, NDUFS2, WDFY2, ZNF185, TP53, PIM1, RPTOR, GP1BA, FREM3, KCNMB4
